SSB2
Saccharomyces cerevisiae, Enrichr library PPI Hub Proteins

Set type: proteins that physically interact with the named protein or belong to its complex
Resource: http://amp.pharm.mssm.edu/X2K

Genes (1155):
NAM7, GPB1, MET10, MCD1, SLX8, MAG2, ASK10, CCT3, RTS2, USV1, SIT4, RSC4, PET123, ENP1, TSC11, ERV29, ILS1, SNO3, TIM44, DBP2, PRP22, RSA3, YTA6, SFG1, RKR1,
UBP2, ROD1, TPD3, IKI3, FRE4, VPS54, VPS9, CIN1, BOL2, PHD1, GTT3, RPN4, TKL1, PRP9, CBR1, ENO1, MCD4, YPT7, NDI1, SEC6, STB2, DRE2, RMT2, JIP4, MLP2,
RFA3, MYO4, CDC21, SEC3, LEU4, RKM3, MRPS18, PLC1, CCM1, TPM2, RAD1, OSW2, VPS35, COQ5, AHP1, LCP5, MLH3, NTO1, SIA1, PIB2, TFS1, SEC5, SVF1, HYM1, MET6,
ELA1, POL5, YKU70, IQG1, PHO2, MET30, RSC8, LSB6, DIS3, TFA1, YML6, MFT1, MEX67, COG1, RPP1, POB3, EDC3, SPB4, SBP1, PPT1, SSB1, NOB1, SNF11, RPN11, LSM12,
CWC2, UBP9, SED5, LAM1, TOP2, RPL4B, VPS5, RPL7B, CLU1, MDM32, ICP55, IST3, PSY2, RPS11A, TDH1, GCN1, HCM1, PCL6, RPN1, CLA4, RRP46, SOL1, PRE9, RIB2, PEX5,
FYV10, HSH155, RPC53, SEF1, SFP1, GCN20, FRT1, YPT10, ECM29, MRPL17, ENT3, RPL5, SPS1, RIM15, STU2, SMC1, MDJ1, DBF2, PLP1, MEK1, MTG2, NOC4, AIM10, ARO1, ADE1,
GIM5, KIN2, RPS29A, PMU1, ATG19, CKA2, SFK1, CHS1, RTT109, NDC80, ADE4, RPL23A, SNL1, HPC2, AAT2, APC11, INN1, FMO1, ISW2, SSN8, MSS2, FRA1, CIN8, CTR9, GDH3,
RFC4, RRP5, AAD3, MDH1, MOT1, UGP1, LPD1, TOF2, SSA3, PKH1, RPL3, MCM3, BPH1, LYS14, KAP95, KIN28, ATG7, SPO14, SFB2, REV3, KIN1, UME1, DAK1, TRZ1, HRP1,
MRF1, PDS5, CHS3, SYN8, SDO1, RIA1, SNX4, DON1, FKS3, PMS1, SCP160, KOG1, RPS25B, MCM10, HIS2, YPT32, RSC1, RGS2, RPS7A, TOM1, PEP3, GUP1, SER2, YOR1, PWP1,
PDS1, DDI2, MLP1, HUB1, RPO41, REC102, GIM3, ALB1, TRP5, PPR1, SMC2, STP4, NOP58, MCM4, LYS4, DSL1, ECM16, KEL3, CLB1, SAM2, MRPL50, VID28, RPL20A, ACO2, ADR1,
SAD1, ARD1, FOX2, PTC2, FUN12, NAB6, DOP1, SNO2, TRM9, RTS3, MRPL40, LRG1, PIG1, RRP4, VPH1, VPS75, TRS23, SSE1, ITT1, GND1, MSN5, SPC98, ALY2, GSY1, REF2,
KEX2, PEA2, DSF1, PST1, MRPL3, ECM8, POG1, DPH1, PIF1, SPO22, SOK1, MET14, POL1, MKK2, TOD6, TOM40, PRS3, NUP188, YCP4, PAN2, BRE5, CDC19, FAA2, RPN9, RSC9,
UBC8, TKL2, PMT6, PMT3, FPR3, SWH1, ICT1, NOP7, HTB2, TMA64, MAM33, MBP1, MED4, MTG1, RSM23, NOP4, PRP19, TIM11, CNS1, EFM1, DSN1, GCN2, GSH1, GLN4, FZO1,
SEC16, RPS8A, YAP3, NOP12, SST2, GLO1, TFC1, APC4, LYS21, RUP1, SEC23, NOC2, TYS1, MNS1, MIC19, PCH2, BEM2, RNA15, GRE3, CCW12, LYS12, LST4, YRA1, HPR1, SCC4,
STP1, MSH4, HAS1, RLM1, SRB6, PDX1, UTP5, MRK1, VIP1, ATP3, MYO2, CHL1, FPR2, ATG23, SMC4, JIP5, RPS9B, RAD50, TMA17, TRS65, MEC1, ATG26, DAT1, BDF2, MSH1,
IFA38, ATG18, YEL1, CDC12, ELO3, MET3, RCO1, PHR1, CDC53, TMA19, CDC34, AIR2, BCK1, AST2, UTP13, TAO3, UTP7, OPY2, COG7, ESF2, CBF5, DGR2, ESA1, HFI1, PEX14,
ILV2, GSF2, IES2, OYE2, VPS61, ENT1, NTE1, AKR2, RPL15B, TOS1, ACC1, RRT13, CAF120, HDA3, RPL43A, RPL6A, RPB9, CYR1, VID30, NUP100, RPS0A, TRM112, SPR28, SKI2, AMA1,
MDS3, TUP1, MCM2, UFD4, NUP192, STE20, JHD1, AYR1, END3, PMD1, SCM3, CTP1, MSS51, TCB3, SSK22, SPH1, GSC2, ZUO1, SCL1, SKG3, GUF1, BRN1, RPL15A, SEM1, SPT6,
VHS1, MEC3, GCD2, YPT52, CDC13, PSY1, KRE33, ART5, RPL14A, TIF5, BFR2, HAL1, MTR3, NSE3, SNZ2, VPS52, RPS10A, MSI1, PYC2, FOL1, BUD3, BSC5, NTA1, GCR1, DDC1,
POL2, TEF1, RPN10, RET2, IRC5, MLH2, HRB1, DUS3, PKC1, TIF34, OLA1, AAD14, NUP2, ULS1, ORC4, MYO1, YHB1, LAC1, ITC1, PCM1, SUB1, TRS120, ATM1, MIA40, RER2,
RAS1, RPC40, NIP1, UTP8, BUD32, SRB5, OYE3, CYC8, LIP5, PHO81, SAC6, PTK2, VPS3, SPE2, VTC3, AHA1, PRP21, YAP1802, GLT1, NEW1, BPT1, YEF3, ATG13, MNR2, HTB1,
BET5, AMN1, TRF5, BNA5, GIC1, SSA2, TFC3, REG1, SGV1, PPH21, CDC4, LYS20, BUD14, SEC20, FRE7, MNN5, VPS41, MDM1, VAS1, RAV2, SFH1, PAP2, SHS1, MIP6, UBP15,
CKS1, NPL3, UTP4, RPN3, ARF3, GBP2, RPS28B, CCZ1, CBF1, GYP5, TFB3, KTI11, TGL2, WTM1, PAN6, AAC1, EXO70, URA2, SIR1, DIA2, CPA1, PAC2, CWC22, STH1, NNF1,
BBC1, DIG1, SPT23, LAP3, PET20, TAF9, NUP1, URA3, ENT5, GTO1, KEL1, CPR6, PFD1, JHD2, GIP3, LEU1, ATP25, ELF1, YNG2, YND1, RRP12, TGL5, TAF13, SIW14, NUT1,
UBC9, ROX3, RPS19B, STE11, PUS1, SHP1, THP2, VTH1, HSP78, TYW1, DST1, HTA2, PEP5, RFC2, RFA1, GAS3, IMH1, FPR4, COG4, IRE1, DYN3, SAP190, SMK1, RXT3, HAT1,
RRB1, RME1, FUM1, WRS1, MIS1, SPO23, RRP42, CIK1, PRP8, PDH1, NOP56, PML39, FBA1, SLH1, SSZ1, SPO71, RAD2, MRS1, TAZ1, RGP1, SIS1, UBC7, DET1, SEC14, GUA1,
CEX1, SAS3, YAP6, DOC1, AIM3, ZWF1, NAT1, MAF1, DNF3, ZRT1, UBX5, NAP1, SAS5, HNT1, PCI8, HSP82, ACS2, SPT5, SAC3, POP8, PET127, PET9, SYG1, UBP10, ERG25,
YTA7, TFC6, BRX1, OCA4, AVO1, SFL1, MTR4, PIH1, SEC28, YCF1, SUA7, PET309, SOV1, ALA1, INO1, MET22, CET1, SLM2, GTB1, SLX4, ENA1, FAR1, URA1, TLG2, UTP10,
YME2, MON2, IRC20, TVP38, RPS1B, MAK5, NCR1, PTR3, CYS4, RPL37A, KAP123, CRT10, BRR2, PUF6, RRG1, GIS2, NFT1, BMS1, PAH1, GLC7, TIF35, ISY1, CLB3, PUS4, SAP185,
GLY1, NPL6, KCS1, RAT1, ERB1, MET5, RPM2, VPS4, SKP1, PUB1, LEM3, PCA1, ERD2, TOP1, VMA2, ADE16, ETT1, HCA4, HHF1, CDC33, APC1, NSR1, GPI18, ERG5, RAD3,
PRP43, YPK1, IDP1, BDP1, OCT1, PNP1, NUP159, FOL2, NHP2, POX1, YIP3, NTH1, SSA1, SYT1, HOM2, RIX1, RMD8, MMS1, UGA1, FMP40, SUP35, PET111, ATG5, CTL1, RNR1,
FAR10, AEP1, LSP1, STM1, SWC5, STB4, KAE1, SYF1, PEP1, POL3, ACF4, MBR1, SOF1, HRD3, SSL2, MSH3, ATG20, IMD4, ARP8, SAM1, URB2, GSY2, NUF2, PFK26, BLM10,
TIF3, GPH1, BRE1, ALK1, ADY3, LIP2, HDA1, RAD61, SPP382, IES1, RBG1, TRM13, TOR1, NFI1, TAF2, SRC1, YTM1, CAJ1, UBR1, CDC39, NAB2, RGT2, YRB2, CMP2, RVS161,
COQ1, AME1, PKH3, HXT1, KIP3, THS1, ECM2, SSE2, GUT1, FAB1, SRP72, MUS81, ECM18, RSR1, TAD1, AIM24, NTG2, CPR1, RAD30, BUD2, PET130, IRR1, CTI6, RRP40, PDR12,
IDP3, HCR1, CLN2, ESF1, RMD9, PRP16, APL6, FUN30, ARF2, PMA1, GLO3, SNF8, LIF1, SKM1, MDM20, REX2, PHO11, CDC123, RPS4A, CPR7, MHP1, REB1, DIP2, SEC7, MRT4,
FRS1, RPL12A, AEP2, SDS24, YJU2, NIT1, NAN1, KRI1, RPT5, RSF1, VMR1, QRI7, UPS1, NRG1, EAF1, RDH54, SMC5, PRP3, RIF1, TDH3, SPC72, MUD2, IOC4, MRPL9, SPT16,
CCR4, SDA1, RPG1, FMS1, CTF4, SHC1, EFB1, SNQ2, UTP18, RFX1, YHI9, TRK1, SRP54, SEN1, NOP13, SHY1, LCB2, SNF6, DLT1, RPS24A, LYS5, TUB2, LTE1, ENO2, DCS1,
YFH7, KEX1, MES1, PCL7, UBC11, TAP42, RSF2, NMA111, RPD3, OSH2, URA7, FAR11, PUF3, HIR2, TFC4, STE4, KAP104, CHD1, RAD51, GTS1, SFI1, SIP3, HNT2, PSP1, SPT21,
RIB3, SPC105, HFA1, RPL7A, MRPL35, MSB2, TCB1, ASR1, PWP2, SSK1, DED1, SSP120, GIN4, HTS1, VPH2, UBA2, RSC2, SHM2, TPA1, RAD9, UTP20, ARX1, NOP1, MDM34, UTP22,
CCA1, ROM1, RPB2, CDC24, PGK1, TYR1, CDC15, RRG8, CMK1, ERG13, TOS3, SET2, ULP1, OSM1, GDB1, CDC5, GCN4, MRP51, HTA1, COA3, NRM1, MRPL24, MTC1, TAF5, ESC2,
SKI3, SET3, TIF4631, VTC1, BAT1, ISW1, SRB4, CDC37, RPH1, MSH6, VPS8, RAD23, YPT1, RPL8A, APL3, PRO3, RPC34, OSH7, YRM1, APN1, BMH2, SPP1, IML2, BUL1, HIP1,
MRPL10, MMS22, SLU7, ORC5, RRP6, SLN1, SSS1, AAP1, SCP1, UFD2, CWC21, TPS3, BAT2, DPH5, FAS2, GFA1, FAP1, DBP10, DNM1, ATG2, DNA2, MNT2, ZDS2, RPL18A, NUP82,
ERG11, SSC1, NRG2, STI1, EFT1, RPS0B, MNN1, TPS1, PPZ1, RGR1, SWT1, USO1, RPF2, IML1, NMD2, RAM1, YPT53, CSR2, MDL2, SEC15, RRT2, CRM1, ILM1, YBP1, DHH1,
TAF4, COP1, ROX1, NHP10, SEC26, SIN3, MEF2, BCH1, LAA1, CSL4, ATG11, RRP7, CFD1, DUO1, HRR25, XRS2, VMA5, ALD3, RDI1, IWR1, PPS1, CFT1, NIP100, RSC3, SPE1,
CTF13, RPS18A, NAS6, APL2, RPL9A, RPL27B, ADO1, AI1, MAC1, ADH7, PAB1, PSA1, RPL8B, SCC2, PRI1, PPH22, UBA1, SNT2, TEX1, TCB2, CKA1, BNI1, UTP6, CNA1, GDS1,
CHS6, MIP1, HXT7, NUP133, KIN4, SWD2, MCH1, RNT1, RTG2, AIM34, OXP1, ATP11, MMT2, HRD1, SAH1, RPS21A, RCK1, GSP2, YHC1, YPP1, THP1, DLD1, ORM1, MBA1, BSP1,
SPT20, RIB1, AIM41, RPA12, ISA2
